CAMKK-AMPK signaling cascade
Homo sapiens, miEAA, miRPathDB GO Biological process mature

microRNAs (2):
- hsa-miR-9-5p
- hsa-miR-582-5p
